GO term: negative regulation of smooth muscle contraction
Species: Bos taurus
Database: Gene Ontology annotations
Description: Any process that stops, prevents, or reduces the frequency, rate or extent of smooth muscle contraction.
Identifier: GO:0045986
Synonyms: down regulation of smooth muscle contraction; down-regulation of smooth muscle contraction; downregulation of smooth muscle contraction
Parent terms: is a regulation of smooth muscle contraction; is a negative regulation of muscle contraction
Regulates: negatively regulates smooth muscle contraction
Child terms with annotated genes: relaxation of vascular associated smooth muscle (3); negative regulation of vascular associated smooth muscle contraction (2)
Aspect: biological process
Evidence codes: ISS sequence or structural similarity

Genes annotated directly (1):
- ADRB3 (adrenoceptor beta 3): involved in, ISS

Further genes annotated to more specific terms (5):
A0AAF6ZA83 DOCK4 DOCK5 KCNMA1 SOD1
